# positive regulation of acute inflammatory response to non-antigenic stimulus

Organism: Homo sapiens
Source: Gene Ontology annotations
Aspect: biological process
Evidence codes: IEA electronic annotation; ISS sequence or structural similarity

Any process that activates or increases the frequency, rate, or extent of an acute inflammatory response to a non-antigenic stimulus.

Genes annotated directly (2):
- FFAR2 (free fatty acid receptor 2): involved in, ISS; IEA
- FFAR3 (free fatty acid receptor 3): involved in, ISS

Identifier: GO:0002879
Synonyms: up regulation of acute inflammatory response to non-antigenic stimulus; up-regulation of acute inflammatory response to non-antigenic stimulus; upregulation of acute inflammatory response to non-antigenic stimulus
Parent terms: is a positive regulation of acute inflammatory response; is a regulation of acute inflammatory response to non-antigenic stimulus
Regulates: positively regulates acute inflammatory response to non-antigenic stimulus
